# NCIH2122

Organism: Homo sapiens
Source: Harmonizome dataset CCLE Cell Line Gene Mutation Profiles
Set type: cell line
Association: gene-cell line associations by mutation of gene in cell line
Measurement: gene mutation by hybrid capture sequencing

Genes (91):
ABL2, ADAM10, ADAM17, ADAM28, ADGRG4, AKAP12, AKAP9, ALPK2, ALS2, ATF2, BCKDK, BCR, BRD2, CACNB2, CDH1, CDK11B, CDKL5, CLTCL1, CNTN6, CREB3L2, CSNK1E, DACH1, EIF4E, EIF4G1, EP300,
EPHA3, FGFR4, FLI1, FN1, GPR183, GRIA3, GRIN2A, HEPH, HERC2, HIF1A, HNF1A, HSP90AB1, ILK, INHBA, ITPR2, KLK7, KRAS, LAMA1, MAF, MAML2, MAML3, MAP2K1, MAP3K1, MAP3K9, MAPKBP1,
MDM2, MECOM, MOK, NCAM1, NCOA3, NLRP10, NPM1, NPR1, NR1H2, NUTM1, PARP1, PAX3, PDE4DIP, PI4K2A, PIK3C2B, PRKDC, REM1, RGL3, RPS6KB1, RPS6KL1, SCD, STAG3, STK11, STK31, TACC3,
TEC, TMEM123, TP53, TP63, TRIM33, TRIP13, TRPS1, TSC1, TSC2, TTBK1, TTN, USP6, VEGFA, VEGFC, ZAP70, ZNF331
